Organism: Homo sapiens
Source: CellMarker 2.0
Tissue: Skin
Condition: normal

Marker genes (2):
- APOE (apolipoprotein E): experiment (PMID 32763913)
- CFD (complement factor D): experiment (PMID 32763913)

Cell type: Adipocyte, Skin
Cell Ontology: CL:0000136
Papers: Integrated Skin Transcriptomics and Serum Multiplex Assays Reveal Novel Mechanisms of Wound Healing in Diabetic Foot Ulcers. Diabetes 2020 (PMID 32763913)
